# negative regulation of gene expression, epigenetic (GO:0045814)

Organism: Rattus norvegicus
Source: miEAA, GO Annotations indirect mature

microRNAs (2):
- rno-miR-128-3p
- rno-miR-29b-3p
